GO term: kinesin binding
Species: Drosophila melanogaster
Database: Gene Ontology annotations
Description: Interacting selectively and non-covalently and stoichiometrically with kinesin, a member of a superfamily of microtubule-based motor proteins that perform force-generating tasks such as organelle transport and chromosome segregation.
Identifier: GO:0019894
Parent terms: is a cytoskeletal protein binding
Aspect: molecular function
Evidence codes: IBA biological aspect of ancestor; IDA direct assay; IEA electronic annotation; IPI physical interaction

Genes annotated directly (12):
- Klc (Kinesin light chain): enables, IBA
- Kap3 (Kinesin associated protein 3): enables, IEA
- klar (klarsicht): enables, IDA PMID:25049271; IBA
- prd1 (pruning defect 1): enables, IBA
- syd (sunday driver): enables, IPI with Klc PMID:11106729; IBA
- Aplip1 (APPL-interacting protein 1): enables, IPI with Klc PMID:11912189; IPI with Klc PMID:16332540
- Tm1 (Tropomyosin 1): enables, IPI with Khc PMID:27802167
- halo (halo): enables, IDA PMID:26906417
- Alms1a (Alstrom syndrome 1a): enables, IPI with Klp10A PMID:32965218
- nompB (no mechanoreceptor potential B): enables, IBA
- Yeti (yeti): enables, IDA PMID:14720462
- Unc-76 (Uncoordinated 76): enables, IDA PMID:12925768
